# G-protein beta-subunit binding

Organism: Xenopus laevis
Source: Gene Ontology annotations
Aspect: molecular function
Evidence codes: IEA electronic annotation

Binding to a G-protein beta subunit.

Genes annotated directly: enables, IEA (18):
gng13.S, gng3.S, gng10.S, gng7.L, gngt2l.L, gng5.S, gng4.S, gngt1.L, gng5.L, gng13.L, gngt1.S, gng12.S, gng10.L, gng8.L, gng12.L, gngt2l.S, gng2.L, gng7.S

Identifier: GO:0031681
Synonyms: G-beta protein subunit binding
Parent terms: is a protein binding
